# nucleosome

Organism: Schizosaccharomyces pombe
Source: Gene Ontology annotations
Aspect: cellular component
Evidence codes: IBA biological aspect of ancestor; IEA electronic annotation; ISM sequence model

A complex comprised of DNA wound around a multisubunit core and associated proteins, which forms the primary packing unit of DNA into higher order structures.

Genes annotated directly (6):
- hta2 (histone H2A beta): part of, IEA; IBA
- pht1 (histone H2A.Z-like protein Pht1): part of, IEA; IBA
- cnp1 (centromere-specific histone H3 CENP-A): part of, IEA
- htb1 (histone H2B Htb1): part of, IEA
- hta1 (histone H2A alpha): part of, IEA; IBA
- hht3 (histone H3 h3.3): part of, IEA

Genes annotated directly: part of, IEA; ISM (5):
hhf2, hht1, hhf1, hht2, hhf3

Identifier: GO:0000786
Parent terms: is a protein-DNA complex; part of chromatin
Child terms with annotated genes: CENP-A containing nucleosome (4)
